alimemazine
Homo sapiens, Probes & Drugs

Targets (17):
- CHRM2 (cholinergic receptor muscarinic 2): biochemical pActivity 6.47
- GFER (growth factor, augmenter of liver regeneration): biochemical pActivity 5.9
- TBXA2R (thromboxane A2 receptor): cellular pActivity 4.83
- SLC6A2 (solute carrier family 6 member 2): biochemical pActivity 5.77
- CHRM1 (cholinergic receptor muscarinic 1): cellular pActivity 6.51
- ADRA1A (adrenoceptor alpha 1A): cellular pActivity 7.53
- HRH3 (histamine receptor H3): biochemical pActivity 4.53
- DRD1 (dopamine receptor D1): biochemical pActivity 6.87
- ADRA2A (adrenoceptor alpha 2A): biochemical pActivity 6.04
- DRD3 (dopamine receptor D3): biochemical pActivity 7.54
- HTR1A (5-hydroxytryptamine receptor 1A): biochemical pActivity 5.6
- KCNH2 (potassium voltage-gated channel subfamily H member 2): biochemical pActivity 5.35
- ABCB11 (ATP binding cassette subfamily B member 11): biochemical pActivity 4.13
- SLC6A4 (solute carrier family 6 member 4): biochemical pActivity 5.63
- HRH1 (histamine receptor H1): antagonist; biochemical pActivity 8.89; drug target
- OPRM1 (opioid receptor mu 1): biochemical pActivity 5.3
- SLC6A3 (solute carrier family 6 member 3): biochemical pActivity 4.77
